Organism: Homo sapiens
Source: Probes & Drugs

Targets (7):
- REP: biochemical pActivity 5.3
- GDI1 (GDP dissociation inhibitor 1): biochemical pActivity 5.39
- CYP2D6 (cytochrome P450 family 2 subfamily D member 6 (gene/pseudogene)): biochemical pActivity 5.08
- CYP1A2 (cytochrome P450 family 1 subfamily A member 2): biochemical pActivity 5.11
- CYP3A4 (cytochrome P450 family 3 subfamily A member 4): biochemical pActivity 5.34
- PRSS1 (serine protease 1): biochemical pActivity 4.0
- CYP2C9 (cytochrome P450 family 2 subfamily C member 9): biochemical pActivity 5.14

Compound: ML300
